Organism: Gallus gallus
Source: miRDB v6.0
Method: targets predicted by MirTarget, scored from 50 to 100; a score above 80 is most likely real

Predicted targets, score 80 to 90 (121):
ARHGAP40, NBEA, SPATA17, MAPK1IP1L, MAP6D1, MDN1, KIAA1958, BPTF, GAB1, VPS4B, AKAP6, C9orf40, TP53INP2, SGMS2, DSE, ZNF518B, RPS6KA5, NEUROD4, DESI2, C2CD2, PHOSPHO1, DMD, BEND4, LRRC57, EFCAB1,
ROBO2, MTMR8, TP53INP1, ABCC9, TFEB, LAMP5, CRKL, NUFIP2, ZFP91, MON2, PCDH7, XYLT1, MKNK2, MSC, EOGT, RAB12, SKI, SLCO5A1, TPRN, ZNRF2, MAMLD1, LAMP1, IARS, BRF1, PTPN3,
APBB2, AGO1, SORL1, IQCE, LRRC8D, NEUROD1, C16orf52, UXS1, HIPK3, SGCD, ZNF143, FHIP1B, NTAN1, SETD7, NUDCD2, INPP5E, ITGA6, ROCK2, SS18, SH3KBP1, LOC427595, STEAP2, RASA1, RYR3, POLR3G,
FHIP2A, ZDHHC6, KLF3, PPM1D, RAI14, MIEF1, MAST4, OSBPL6, DLG2, PWWP2A, AQP9, NDUFB1, FRMD5, GDF10, DIABLO, ABCD3, NR3C2, PLPPR4, TMCO3, SLC44A1, GRIK4, PCNX1, TPM3, EFL1, KIF13B,
NFATC2, TRPM1, IFFO2, RNF26, SCN8A, NF1, TBC1D8B, SAR1B, PIAS2, BCL2, OPN3, TMEM55A, SUN2, RICTOR, CATSPER4, SLC4A4, SATB1, PHF3, ACKR3, SPPL2A, TPBG

Predicted targets, score 90 to 100 (93):
- KLF5 (Kruppel like factor 5)
- NXNL2 (nucleoredoxin-like 2)
- ITPR1 (inositol 1,4,5-trisphosphate receptor type 1)
- KPNA5 (karyopherin subunit alpha 5)
- ABRA (actin binding Rho activating protein)
- TLCD4 (TLC domain containing 4)
- KCTD6 (potassium channel tetramerization domain containing 6)
- NPTN (neuroplastin)
- ST8SIA5 (ST8 alpha-N-acetyl-neuraminide alpha-2,8-sialyltransferase 5)
- KCNS1 (potassium voltage-gated channel modifier subfamily S member 1)
- CROT (carnitine O-octanoyltransferase)
- ING2 (inhibitor of growth family member 2)
- IPO7 (importin 7)
- ZNF521 (zinc finger protein 521)
- JAG1 (jagged canonical Notch ligand 1)
- TBC1D19 (TBC1 domain family member 19)
- FBXL21 (F-box and leucine rich repeat protein 21)
- TRPC4 (transient receptor potential cation channel subfamily C member 4)
- E2F8 (E2F transcription factor 8)
- MTUS1 (microtubule associated tumor suppressor 1)
- NARF (nuclear prelamin A recognition factor)
- PDE7A (phosphodiesterase 7A)
- CBFB (core-binding factor beta subunit)
- ADAM23 (ADAM metallopeptidase domain 23)
- USP31 (ubiquitin specific peptidase 31)
- AUTS2 (activator of transcription and developmental regulator AUTS2)
- FAM155A (family with sequence similarity 155 member A)
- SBNO2 (strawberry notch homolog 2)
- PXDN (peroxidasin)
- CREB5 (cAMP responsive element binding protein 5)
- WFIKKN2 (WAP, follistatin/kazal, immunoglobulin, kunitz and netrin domain containing 2)
- FAM217B (family with sequence similarity 217 member B)
- DDIT4 (DNA damage inducible transcript 4)
- ANKRD10 (ankyrin repeat domain 10)
- RNF151 (ring finger protein 151)
- CD200 (CD200 molecule)
- ROR1 (receptor tyrosine kinase like orphan receptor 1)
- TRAF3 (TNF receptor associated factor 3)
- TESK2 (testis associated actin remodelling kinase 2)
- PLEKHA3 (pleckstrin homology domain containing A3)
- HEY2 (hes related family bHLH transcription factor with YRPW motif 2)
- PTHLH (parathyroid hormone like hormone)
- RAB11FIP2 (RAB11 family interacting protein 2)
- CADM2 (cell adhesion molecule 2)
- KCTD9 (potassium channel tetramerization domain containing 9)
- CLCN5 (chloride voltage-gated channel 5)
- NAV2 (neuron navigator 2)
- ANKRD50 (ankyrin repeat domain 50)
- VSX1 (visual system homeobox 1)
- RNF169 (ring finger protein 169)
- FEM1C (fem-1 homolog C)
- XRCC5 (X-ray repair cross complementing 5)
- NFE2L2 (nuclear factor, erythroid 2 like 2)
- ATOSA (atos homolog A)
- ZFYVE9 (zinc finger FYVE-type containing 9)
- APCDD1L (APC down-regulated 1 like)
- FAM168B (family with sequence similarity 168 member B)
- CLCA1 (chloride channel accessory 1)
- ITSN2 (intersectin 2)
- GNA12 (G protein subunit alpha 12)
- NFATC3 (nuclear factor of activated T-cells 3)
- DPY19L1 (dpy-19 like 1)
- RABGAP1 (RAB GTPase activating protein 1)
- SGK3 (serum/glucocorticoid regulated kinase family, member 3)
- TUBAL3 (tubulin alpha like 3)
- APP (amyloid beta precursor protein)
- MFAP3L (microfibrillar associated protein 3 like)
- NFIB (nuclear factor I B)
- RNGTT (RNA guanylyltransferase and 5'-phosphatase)
- ERO1B (endoplasmic reticulum oxidoreductase 1 beta)
- GAREM1 (GRB2 associated regulator of MAPK1 subtype 1)
- SEMA5B (semaphorin 5B)
- UTRN (utrophin)
- ANK1 (ankyrin 1)
- FYCO1 (FYVE and coiled-coil domain autophagy adaptor 1)
- PHPT1L (phosphohistidine phosphatase 1 like)
- SERTAD2 (SERTA domain containing 2)
- CIB2 (calcium and integrin binding family member 2)
- DIPK1C (divergent protein kinase domain 1C)
- CLCN4 (chloride voltage-gated channel 4)
- ROCK1 (Rho-associated, coiled-coil containing protein kinase 1)
- PIK3R1 (phosphoinositide-3-kinase regulatory subunit 1)
- C6orf120 (C6orf120 homolog)
- TAGLN3 (transgelin 3)
- POC1B (POC1 centriolar protein B)
- COL4A1 (collagen type IV alpha 1 chain)
- GUCY1A2 (guanylate cyclase 1 soluble subunit alpha 2)
- C21orf59 (C21orf59 homolog)
- KLF7 (Kruppel like factor 7)
- RIC1 (RIC1 homolog, RAB6A GEF complex partner 1)
- LRATD1 (LRAT domain containing 1)
- RCOR1 (REST corepressor 1)
- SLC35G1 (solute carrier family 35 member G1)

Transcript models since retired from RefSeq, score 80 or more (151):
XM_015302343, XM_015276409, XM_417742, XM_015295296, XM_415322, XM_015296354, XM_015280082, XM_015284850, XM_015296735, XM_015298361, XM_015289832, XM_015289385, XM_015278532, XM_004947259, XM_015291577, XM_015289382, XM_015298528, XM_015277824, XM_004949031, XM_015284761, XM_015284307, XM_015277935, XM_015276514, XM_015291899, XM_015287301,
XM_015276405, XM_015278653, XM_015298556, XM_015278045, XM_004943723, XM_414420, XM_015285389, XM_015299507, XM_015290942, XM_015276407, XM_015280079, XM_015276724, XM_015285552, XM_015284308, XM_015291900, XM_015287293, XM_015284690, XM_015280140, XM_015298532, XM_015287873, XM_015290041, XM_015287300, XM_015292542, XM_015298698, XM_015278983,
XM_004936482, XM_001234658, XM_015298628, XM_015295295, XM_015288813, XM_015284848, XM_015297741, XM_015298560, XM_015290629, XM_015294299, XM_015284759, XM_015291593, XM_015289387, XM_015284762, XM_015287296, XM_015289386, XM_004937311, XM_015300937, XM_015277936, XM_001235392, XM_015287294, XM_015281968, XM_015287398, XM_015292214, XM_015284853,
XM_015285386, XM_015289381, XM_015278981, XM_004940455, XM_004941321, XM_015278985, XM_419877, XM_004941096, XM_418657, XM_015284849, XM_015298573, XM_015291112, XM_015298701, XM_015278982, XM_015291901, XM_425704, XM_015284760, XM_419777, XM_004936566, XM_015281004, XM_015280248, XM_015289383, XM_015284757, XM_015276104, XM_015278533,
XM_015289428, XM_015276513, XM_015291564, XM_015291898, XM_015298548, XM_015298603, XM_015289427, XM_015284847, XM_015300112, XM_015298585, XM_004941095, XM_015291402, XM_015284586, XM_015298618, XM_015298535, XM_015291576, XM_015280081, XM_422416, XM_015287298, XM_015276512, XM_015298594, XM_015287299, XM_015298613, XM_015276224, XM_426077,
XM_015298564, XM_422352, XM_015278959, XM_015284306, XM_015276408, XM_003641286, XM_015287297, XM_015284851, XM_015276406, XM_015278826, XM_015287292, XM_015291583, XM_015285037, XM_015291572, XM_015280450, XM_015292227, XM_421333, XM_015277293, XM_004938945, XM_015297740, XM_015280940, XM_015280077, XM_015290941, XM_015287295, XM_015298609,
XM_015291902

microRNA: gga-miR-153-3p
